PMC10312928__F5
Homo sapiens, Harmonizome dataset PFOCR Pathway Figure Associations 2024

Protein-protein interaction network and functional enrichment analysis of proteins with acetylation, carbamylation and phosphorylation sites regulated by bacterial lipopolysaccharide (Pathway Figure Optical Character Recognition, )

Study: PMC10312928
Link: https://pfocr.wikipathways.org/figures/PMC10312928__F5.html
Set type: pathway
Association: protein-pathway associations extracted from figures in published literature
Measurement: association by literature curation

Genes (22):
ABCE1, ACTN4, ALDOA, ANXA2, BAZ1B, CAP1, DDB1, DDX21, DDX5, EIF4A1, HAMP, HDGF, KMT2C, LMNA, MYB, PLEC, RANBP1, RPS27, TOP1, UBA1, USP14, VIM
